Organism: Homo sapiens
Source: miEAA, GO Annotations indirect mature

microRNAs (13):
hsa-miR-6812-3p, hsa-miR-1236-3p, hsa-miR-6749-3p, hsa-miR-6801-3p, hsa-miR-7156-3p, hsa-miR-1184, hsa-miR-4725-5p, hsa-miR-6877-3p, hsa-miR-4691-5p, hsa-miR-6792-3p, hsa-miR-6810-3p, hsa-miR-6819-3p, hsa-miR-335-5p

microRNA set: programmed cell death involved in cell development (GO:0010623)
